GO term: transporter activator activity
Species: Macaca mulatta
Database: Gene Ontology annotations
Description: Binds to and increases the activity of a transporter.
Identifier: GO:0141109
Parent terms: is a molecular function activator activity; is a transporter regulator activity
Child terms with annotated genes: channel activator activity (14)
Aspect: molecular function
Evidence codes: IEA electronic annotation

Genes annotated directly: enables, IEA (9):
- ACE2 (angiotensin converting enzyme 2)
- ATP1B1 (ATPase Na+/K+ transporting subunit beta 1)
- ATP1B2 (ATPase Na+/K+ transporting subunit beta 2)
- ATP1B3 (ATPase Na+/K+ transporting subunit beta 3)
- CLTRN (collectrin, amino acid transport regulator)
- HFE (homeostatic iron regulator)
- PDZK1 (PDZ domain containing 1)
- TMEM237 (transmembrane protein 237)
- WNK3 (WNK lysine deficient protein kinase 3)

Further genes annotated to more specific terms (14):
- ACTN2 (actinin alpha 2)
- AKAP9 (A-kinase anchoring protein 9)
- AKT1 (AKT serine/threonine kinase 1)
- ARFGAP2 (ADP ribosylation factor GTPase activating protein 2)
- CACHD1 (cache domain containing 1)
- FHL1 (four and a half LIM domains 1)
- GNB1 (G protein subunit beta 1)
- LRRC26 (leucine rich repeat containing 26)
- LRRC38 (leucine rich repeat containing 38)
- LRRC52 (leucine rich repeat containing 52)
- LRRC55 (leucine rich repeat containing 55)
- NHERF1 (NHERF family PDZ scaffold protein 1)
- RANGRF (RAN guanine nucleotide release factor)
- SMDT1 (single-pass membrane protein with aspartate rich tail 1)
